# complement binding (GO:0001848)

Organism: Mus musculus
Source: miEAA, GO Annotations indirect mature

microRNAs (7):
- mmu-miR-129-5p
- mmu-miR-214-3p
- mmu-miR-680
- mmu-miR-335-5p
- mmu-miR-124-3p
- mmu-miR-761
- mmu-miR-5110
